EN1 (engrailed homeobox 1)
Homo sapiens, ChEA3 tissue library, lung

Content: genes co-expressed with the factor in samples of this tissue

Co-expressed genes (300):
XG, SOST, MMP13, TENM2, GPR50, PTHLH, HAS3, OR2T3, SLC7A8, RP11-134F2.8, RAET1L, RP11-443P15.2, JAG1, RP5-850E9.3, DNAJB11, MAGEB6, CTSV, XXYLT1, RP11-78H18.2, AC090018.1, TTC14, AC005336.4, RP11-797H7.1, OR2T5, AC136616.1,
TNC, NIPAL1, TMPRSS11E, FGFBP1, IL1RAP, CALML6, CTC-518B2.8, LSG1, TFRC, CENPT, BCRP9, LARGE2, MAGEA9B, CYP4F11, FZD6, ISM2, CSN2, NFE2L1, TP63, ATRN, SLC7A1, AC024937.4, DLG1, ABCC1, PCYT1A,
AC024937.6, TM9SF4, OR6C70, AP000349.1, AP000349.2, RP11-447L10.1, F11R, UGT1A7, MYL7, SLC6A10P, GJB5, SLC9A2, TMEM185B, ADAM17, ME1, ATP11B, VANGL2, TLCD3A, SPTLC1P1, PTGFRN, SPTLC1, BMERB1, BPNT2, SLC7A6, TMEM41B,
PRNP, OBSCN-AS1, ULBP3, POMGNT1, MLNR, GPNMB, PIGT, ELOVL4, HSD17B12, ABCB10P4, HERC2P7, DOLK, SLC20A2, BMP7, FBXO30, FAM110C, RCN2, SIGMAR1, SELENOI, NOMO1, CLSTN1, PDGFB, IGSF3, LRP12, EXT2,
NCSTN, CDH3, RPN2, CDH1, SLC71A2, SLC44A1, MATN2, FAF2, SLC1A5, FXR1, DAG1, SLC6A11, EFNB2, ZMPSTE24, ITGB1P1, CHRNA5, ATP13A3, GALNS, OR10S1, MTATP6P1, ANXA8, RP11-339B21.8, CNOT6LP1, KIAA1549L, GALNT2,
CNNM4, ADAM23, EMC1, EPHX1, LPCAT3, TMED7-TICAM2, ULBP1, C2orf69P1, SC5D, TPBG, TMEM63C, PDIA3, ADIPOR2, EDAR, OR7E62P, SNRPEP4, MIA3, STAG3L1, MOGS, SLC2A12, CCL26, QSOX2, DERL1, POFUT1, MFAP3,
DSC3, CYP2S1, PIGU, KDELR1, PTDSS1, TMEM87B, GALNT14, ACTL6A, SDK2, ITGAV, NGFR, FAM3C2P, RP11-496H1.1, MFN1, RTKN, SLC39A7, GALNT3, NECAB2, TMEM117, ZDHHC5, PIGZ, PRRT4, FKBP9, ABHD3, CD109,
POM121C, CGB7, NRG1, STT3A, TMEM181, MBTPS2, CNTNAP2, HACD3, KLK9, DADB-127H9.10, RP11-141C7.3, GNRHR2P1, SLC16A1, STIM1, ATF6B, NECTIN1, MPP3, IQCJ-SCHIP1, ITGA6, NCBP2, CTB-54O9.9, LRP4, RP11-529J17.5, COL26A1, TPST1,
GLG1, BCHE, NDFIP2, CLPTM1, GPR107, ENTPD3, RP11-434D2.11, UXS1, HCN3, KRT74, ACKR3, ZDHHC23, BARX1, SLC33A1, LRP8, CACNA1B, SLC7A11, KPNA4, SLC30A1, RP11-666O2.5, NOMO2, RCN1, DVL3, NXPH4, B4GALNT1,
COCH, PLP2, CAMSAP2, FOXE1, SPEN, GPHRA, EIF4G1, POM121, CGREF1, GABRG2, HMGN2P3, SLC6A9, VCL, RP11-166B2.1, SLC49A4, PTPRK, STT3B, ST14, SURF4, COX6A1P2, PHKA1P1, NTF4, RP11-7F17.1, M6PR, PEDS1,
SLC26A6, TXNDC12, DDX1, SEC62, ATP10D, XPR1, KIFC2, ZNF639, GORASP2, GPR87, CES1, ENTPD7, RP11-548K12.6, IGSF8, PERP, PIR, CD276, UGGT1, TBL2, MANEA, CX3CL1, SLC1A4, AC133551.1, TMEM39A, TTC17,
FAM20B, DHRS11, CCDC47, NAT10, TGFA, CABYR, PSEN1, CACNG4, SPRED3, PDIA6, SDK1, AC096582.9, TMEM131, CNIH1, YJEFN3, LMLN, PACC1, LMBR1, ADAMTS15, IFFO2, RP11-206L10.2, DLX4, SERINC2, LYLDT1, AC009299.4
